Organism: Homo sapiens
Source: Enrichr library BioPlex 2017
Set type: proteins that physically interact with the named protein or belong to its complex
Resource: http://bioplex.hms.harvard.edu/

Genes (72):
- LRP5 (LDL receptor related protein 5)
- XPR1 (xenotropic and polytropic retrovirus receptor 1)
- GPD1L (glycerol-3-phosphate dehydrogenase 1 like)
- TGFBR3 (transforming growth factor beta receptor 3)
- FAT4 (FAT atypical cadherin 4)
- HSPA13 (heat shock protein family A (Hsp70) member 13)
- FAT3 (FAT atypical cadherin 3)
- INTS12 (integrator complex subunit 12)
- ADGRV1 (adhesion G protein-coupled receptor V1)
- GALNT7 (polypeptide N-acetylgalactosaminyltransferase 7)
- ADAMTS2 (ADAM metallopeptidase with thrombospondin type 1 motif 2)
- TUBB3 (tubulin beta 3 class III)
- FREM2 (FRAS1 related extracellular matrix 2)
- HTRA1 (HtrA serine peptidase 1)
- UGDH (UDP-glucose 6-dehydrogenase)
- APLP2 (amyloid beta precursor like protein 2)
- NOCT (nocturnin)
- ITGA8 (integrin subunit alpha 8)
- DSTYK (dual serine/threonine and tyrosine protein kinase)
- AFG2B (AAA ATPase AFG2B)
- LTN1 (listerin E3 ubiquitin protein ligase 1)
- COL6A2 (collagen type VI alpha 2 chain)
- XRCC2 (X-ray repair cross complementing 2)
- MGAT4B (alpha-1,3-mannosyl-glycoprotein 4-beta-N-acetylglucosaminyltransferase B)
- PRMT9 (protein arginine methyltransferase 9)
- INTS2 (integrator complex subunit 2)
- FRAS1 (Fraser extracellular matrix complex subunit 1)
- DENND11 (DENN domain containing 11)
- PEX6 (peroxisomal biogenesis factor 6)
- FAM20B (FAM20B glycosaminoglycan xylosylkinase)
- BMP7 (bone morphogenetic protein 7)
- ZNG1A (Zn regulated GTPase metalloprotein activator 1A)
- POLE (DNA polymerase epsilon, catalytic subunit)
- RAD51B (RAD51 paralog B)
- CERCAM (cerebral endothelial cell adhesion molecule)
- VWA8 (von Willebrand factor A domain containing 8)
- TBC1D9B (TBC1 domain family member 9B)
- PCDH20 (protocadherin 20)
- TMPPE (transmembrane protein with metallophosphoesterase domain)
- AFG2A (AAA ATPase AFG2A)
- RAD51D (RAD51 paralog D)
- PEX1 (peroxisomal biogenesis factor 1)
- PCSK1N (proprotein convertase subtilisin/kexin type 1 inhibitor)
- ITGA7 (integrin subunit alpha 7)
- CANT1 (calcium activated nucleotidase 1)
- CELSR1 (cadherin EGF LAG seven-pass G-type receptor 1)
- OAF (out at first homolog)
- ITIH2 (inter-alpha-trypsin inhibitor heavy chain 2)
- PAM (peptidylglycine alpha-amidating monooxygenase)
- TUFM (Tu translation elongation factor, mitochondrial)
- PDPR (pyruvate dehydrogenase phosphatase regulatory subunit)
- POLD2 (DNA polymerase delta 2, accessory subunit)
- CD109 (CD109 molecule)
- NLGN2 (neuroligin 2)
- TBL3 (transducin beta like 3)
- CELSR2 (cadherin EGF LAG seven-pass G-type receptor 2)
- LRP6 (LDL receptor related protein 6)
- PCDH7 (protocadherin 7)
- HARS2 (histidyl-tRNA synthetase 2, mitochondrial)
- AMD1 (adenosylmethionine decarboxylase 1)
- C17orf75 (chromosome 17 open reading frame 75)
- RPTOR (regulatory associated protein of MTOR complex 1)
- KIDINS220 (kinase D interacting substrate 220)
- FAT1 (FAT atypical cadherin 1)
- HSPA12A (heat shock protein family A (Hsp70) member 12A)
- LARGE2 (LARGE xylosyl- and glucuronyltransferase 2)
- MDN1 (midasin AAA ATPase 1)
- NUCB1 (nucleobindin 1)
- RAD51C (RAD51 paralog C)
- CPS1 (carbamoyl-phosphate synthase 1)
- CELSR3 (cadherin EGF LAG seven-pass G-type receptor 3)
- PCDHGA11 (protocadherin gamma subfamily A, 11)

Gene set: DKKL1
